GO term: stem cell factor receptor activity
Species: Gallus gallus
Database: Gene Ontology annotations
Description: Combining with stem cell factor (SCF) receptor ligand and transmitting the signal from one side of the membrane to the other to initiate a change in cell activity by catalysis of the reaction: ATP + a protein-L-tyrosine = ADP + a protein-L-tyrosine phosphate. Stem cell factor is a cytokine that stimulates mast cell growth and differentiation.
Identifier: GO:0005020
Synonyms: KIT ligand receptor activity; KL receptor activity; SCF receptor activity
Parent terms: is a transmembrane receptor protein tyrosine kinase activity
Aspect: molecular function
Evidence codes: IEA electronic annotation

Genes annotated directly (1):
- KIT (KIT proto-oncogene, receptor tyrosine kinase): enables, IEA
